# protein localization to chromosome, telomeric region (GO:0070198)

Organism: Mus musculus
Source: miEAA, GO Annotations indirect mature

microRNAs (25):
- mmu-miR-124-3p
- mmu-miR-129-5p
- mmu-miR-149-5p
- mmu-miR-15a-5p
- mmu-miR-17-5p
- mmu-miR-181a-5p
- mmu-miR-1933-5p
- mmu-miR-19b-3p
- mmu-miR-24-3p
- mmu-miR-26a-5p
- mmu-miR-297a-5p
- mmu-miR-3059-5p
- mmu-miR-3073a-5p
- mmu-miR-340-5p
- mmu-miR-466d-5p
- mmu-miR-466i-5p
- mmu-miR-466k
- mmu-miR-466l-5p
- mmu-miR-470-5p
- mmu-miR-499-5p
- mmu-miR-679-5p
- mmu-miR-686
- mmu-miR-7b-5p
- mmu-miR-881-3p
- mmu-miR-9-5p
